Organism: Homo sapiens
Source: Harmonizome dataset GO Biological Process Annotations 2015
Set type: biological process

Genes (48):
ACVR2A, ACVR2B, AMH, BMPR1A, BMX, BTK, CTDNEP1, DLL3, EPB41L5, EXT1, FGFR1, FOXC2, FOXH1, GDF11, GDF3, HCK, HES7, IKZF1, IKZF3, IRX3, JAK2, LHX2, MATK, MESD, MESP1,
MEST, NOG, NUP133, OSR1, OVOL1, PALB2, POU4F1, PPP2CA, RPL38, SECTM1, SMAD4, TBX1, TBX6, TBXT, TCF15, TEAD2, TIE1, TSPY2, TSPY4, TSPY8, VEGFA, YAP1, ZFPM2

Gene set: mesoderm development
The process whose specific outcome is the progression of the mesoderm over time, from its formation to the mature structure. The mesoderm is the middle germ layer that develops into muscle, bone, cartilage, blood and connective tissue. (Gene Ontology, GO_0007498)
Link: http://amigo.geneontology.org/amigo/term/GO:0007498
